# lactose intolerance

Organism: Homo sapiens
Source: Alliance of Genome Resources disease annotations
Evidence codes: IAGP association of genotype and phenotype

A carbohydrate metabolic disorder that is characterized by the impaired ability to digest lactose.

Associated genes (1):
- MCM6 (minichromosome maintenance complex component 6): implicated, IAGP

Identifier: DOID:10604
Synonyms: alactasia; Dairy Product Intolerance; Hypolactasia; Lactose Malabsorption; LM - lactose malabsorption; milk sugar intolerance
Parent terms: is a carbohydrate metabolic disorder; is a Malabsorption Syndromes
